Organism: Homo sapiens
Source: Enrichr library Rummagene transcription factors
Set type: gene sets mined from supplementary tables of open-access papers
Resource: https://rummagene.com/

Genes (61):
- ABHD14A (abhydrolase domain containing 14A)
- ANK2 (ankyrin 2)
- ANKRD33B (ankyrin repeat domain 33B)
- ARHGAP32 (Rho GTPase activating protein 32)
- ARL6IP5 (ARF like GTPase 6 interacting protein 5)
- CADM2 (cell adhesion molecule 2)
- CADPS (calcium dependent secretion activator)
- CALCOCO2 (calcium binding and coiled-coil domain 2)
- CAMK1D (calcium/calmodulin dependent protein kinase ID)
- CNTNAP2 (contactin associated protein 2)
- COTL1 (coactosin like F-actin binding protein 1)
- COX17 (cytochrome c oxidase copper chaperone COX17)
- EPB41 (erythrocyte membrane protein band 4.1)
- FAM107A (family with sequence similarity 107 member A)
- GOLGB1 (golgin B1)
- GUCA1B (guanylate cyclase activator 1B)
- IFI27 (interferon alpha inducible protein 27)
- IFI27L1 (interferon alpha inducible protein 27 like 1)
- IFI27L2 (interferon alpha inducible protein 27 like 2)
- INA (internexin neuronal intermediate filament protein alpha)
- KCNB1 (potassium voltage-gated channel subfamily B member 1)
- KIF1B (kinesin family member 1B)
- LAPTM4B (lysosomal protein transmembrane 4 beta)
- MAP1LC3A (microtubule associated protein 1 light chain 3 alpha)
- MAP4 (microtubule associated protein 4)
- MEGF9 (multiple EGF like domains 9)
- NLK (nemo like kinase)
- NRN1 (neuritin 1)
- NTM (neurotrimin)
- OLFM1 (olfactomedin 1)
- PARP1 (poly(ADP-ribose) polymerase 1)
- PCBP4 (poly(rC) binding protein 4)
- PKIB (cAMP-dependent protein kinase inhibitor beta)
- PKM (pyruvate kinase M1/2)
- PPP2R2B (protein phosphatase 2 regulatory subunit Bbeta)
- PPP4R4 (protein phosphatase 4 regulatory subunit 4)
- PRCD (photoreceptor disc component)
- PRDX1 (peroxiredoxin 1)
- PROM1 (prominin 1)
- PTMS (parathymosin)
- PTPN13 (protein tyrosine phosphatase non-receptor type 13)
- RAI14 (retinoic acid induced 14)
- RBP4 (retinol binding protein 4)
- RD3 (RD3 regulator of GUCY2D)
- RIMS2 (regulating synaptic membrane exocytosis 2)
- RP1 (RP1 axonemal microtubule associated)
- SEZ6L2 (seizure related 6 homolog like 2)
- SLC17A7 (solute carrier family 17 member 7)
- SLC4A7 (solute carrier family 4 member 7)
- SLC6A6 (solute carrier family 6 member 6)
- SNAP25 (synaptosome associated protein 25)
- SPTAN1 (spectrin alpha, non-erythrocytic 1)
- STX3 (syntaxin 3)
- SYT1 (synaptotagmin 1)
- TAFA4 (TAFA chemokine like family member 4)
- TMX4 (thioredoxin related transmembrane protein 4)
- TPD52 (tumor protein D52)
- UBAP1L (ubiquitin associated protein 1 like)
- UGCG (UDP-glucose ceramide glucosyltransferase)
- VAMP2 (vesicle associated membrane protein 2)
- VXN (vexin)

Gene set: PMC9052432-szac008 Suppl Supplementary Table s3.docx-22-MLXIP MLXIP
Study: PMC9052432
